Relations of Homo sapiens WTAP in MSigDB transcription factor motif sets, through Pathway Commons

WTAP has its expression controlled by CEBPG; ELK1; ESRRA; LMO2; PITX2; TCF3; YY1.